# negative regulation of hepatocyte growth factor receptor signaling pathway

Organism: Gallus gallus
Source: Gene Ontology annotations
Aspect: biological process
Evidence codes: IEA electronic annotation

Any process that stops, prevents or reduces the frequency, rate or extent of hepatocyte growth factor receptor signaling pathway.

Genes annotated directly (1):
- ADAMTS12 (ADAM metallopeptidase with thrombospondin type 1 motif 12): involved in, IEA

Identifier: GO:1902203
Synonyms: down regulation of hepatocyte growth factor receptor signaling pathway; down regulation of HGF receptor signaling pathway; down regulation of HGF receptor signalling pathway; down-regulation of hepatocyte growth factor receptor signaling pathway; down-regulation of HGF receptor signaling pathway; down-regulation of HGF receptor signalling pathway
Parent terms: is a negative regulation of signal transduction; is a regulation of hepatocyte growth factor receptor signaling pathway
Regulates: negatively regulates hepatocyte growth factor receptor signaling pathway
